SP in rostral cingulate cortex
Homo sapiens, Harmonizome dataset Allen Brain Atlas Prenatal Human Brain Tissue Gene Expression Profiles

Set type: tissue
Association: gene-tissue associations by differential expression of gene across tissues
Measurement: gene expression by microarray

High expression (317):
TEX10 SATB1 ITLN2 GATA4 HTR1A CLRN2 TXNL4B TMEM178A LRRC4 POLR3GL SPRY2 NUAK1 HTR2B YPEL2 IRF2BP2 QDPR SLC18B1 AQP8 ADAMTS14 KRT1 MUCL1 SLITRK1 PDE8B ARHGEF28 NMNAT3
HCRTR2 MARCHF3 CTTNBP2 VNN2 CDC40 KCNN2 FGF10 COMMD2 FAM184A KCNG1 CHPT1 DLG1 CYP26A1 ARG1 TTC39C DAP GNAQ FAM24B ISLR2 MYL4 SH3GL2 DHRS9 ING4 TBX21 SPOP
TMEM51-AS1 NRCAM SOWAHB UTS2 WASF1 GARNL3 PDE1A ZNF454 ARSJ KCNMB4 LHFPL2 CCDC169 TMEM70 TRMT9B GRHL3 CPSF7 HBEGF PLAU BTN3A1 DOCK4 GOPC RBPJ FANCE RAPGEF5 GRK3
TMEM192 NXPH3 CLDN1 NHLH2 NCAPG CHML GALNT14 RBPJP6 CIDEA ST6GALNAC4 ITGB3 HS3ST4 TLE4 KCNK1 ASB11 SPSB1 CDIPT COL12A1 TMEM80 INPP1 DPF3 CLINT1 AXIN2 NR1H4 MUL1
ATMIN FMC1 LMOD2 XPR1 ARIH2 XKR8 TRIM50 PPP2R2B NDP MRM1 SERTM1 ZNF385D MAGEB3 PKIG ITM2A CCDC102B ETV5 MTPAP MANBA DUSP14 OSBPL10 ADORA1 EFNA5 UGT2A3 NLGN1
CLDN23 SEMA3C RUNX2 TSSK6 PLCB1 CHST12 ARL17A SPMAP1 STX17-AS1 PPM1L SYT6 TMEM74 MMP1 CYSLTR2 CCNA1 SIRT4 CRYM PLCL2 ST18 MAPKAPK5-AS1 ELAC1 EPB41L4A-AS1 COQ10A NEURL1B USP6NL
LDAF1 MLIP MYCL ARHGAP44 LENG1 TEX11 KCTD12 CPVL RAB26 TP53I11 TRIM36 GLRB GPR37 ULK4 ATP2C2 PIK3C2G HAS3 ANGPTL5 ARHGEF9 SPATA31F3 SLC7A1 KYAT1 PIP5K1A SOCS2 ELK1
MANSC1 SIAH3 GYS2 SLC26A4 ACVR1B ZNF585B EOLA1 HPS4 CARD10 SRSF5 ALKAL1 MGAT4C LMO7DN C8orf34 ATP1A1 KCNA1 YIPF3 ZCCHC7 CCR2 KRTAP3-2 NRBP1 FOXK1 PDGFC CBS MC3R
PFN3 HORMAD2 SIPA1L1 AICDA CLSTN2 CLDN8 TAF12 ZNF133 METRNL ETV4 GSDME HJV NTRK3 TOX SLIT3 ZFPM2 SLC25A28 STX7 EFNA3 MSRA ZSWIM7 FSAF1 LOC100132356 PDHA1 TMC2
CNIH3 EPB41L4A STARD13 OSCAR PPT2 MAK16 COL25A1 PLPP5 FRMD3 CD1D KRTAP9-3 ELOF1 OSGEPL1 OSBPL3 SAA4 NR4A3 LOXHD1 B3GALT2 QNG1 FABP6 RWDD2A AKAP7 NCKAP5 PDZK1IP1 IDO2
FOSL2 TRAM2 NAF1 PRPF19 CCDC157 OR10AD1 FEZF2 LMOD3 SUSD1 PROSER2 PRR34 LAGE3 KLHL20 KCTD1 EIF1AD CSRNP3 ILDR2 GRK7 KAT6B SACK1B LSMEM1 EIF4H PTPN4 DAZL COL15A1
RPRML CNBD2 CYB561D2 NOVA1 LINC01554 FGG HINFP AMER2 KAZN PHLDB1 ST7 SPACA1 STIM2 ZNF776 BCL9L LOC100131289 PBX1 KLRG1 EDEM3 IER5 AKR1C6P CEMIP2 POSTN DIMT1 SNHG29
NR4A2 ALDH1A1 CLDN17 FSCN3 PHYHIPL ANO4 SPDYE2 CYLC2 CSTF3 C10orf55 SLC23A2 FBXW7 MMP16 KLHL5 NFKBIA GNG8 SRPK1

Low expression (236):
HSD17B1, SDC4, KIF18B, VAMP1, PLA2G4F, ZNF474, STAT4, MAPK4, IZUMO4, FOXP4, IL21, TAMM41, ICMT, NCAM2, DARS2, ELAPOR2, TMTC1, EPHA2, MAPK10, MAGEB1, GOLGA8EP, BSPH1, OR5F1, WNT10A, SLC39A2,
LINC00671, PRKACG, ASIP, DCDC1, DCAF8L1, DIO3OS, TAFA4, PRTN3, PPP1R3D, LPP, CUEDC1, ADGRE3, TSPAN11, FTH1P14, TCF19, TMEM174, AIRE, SYNM, MGAT4D, YY2, ACSM6, ALDH4A1, WDR55, RIMKLA, FMN1,
TBC1D28, CHRNG, SIX3, MINAR2, NOTCH4, RAD51B, RAVER2, ACR, C1GALT1C1, P2RX6P, CNN1, CAPN12, APOO, DCSTAMP, CMBL, PHLPP1, NLGN4X, LRRK1, NPSR1, PDGFD, ADAD2, C5AR1, RGMB, SLC28A1, SMR3A,
SMCO3, FERD3L, CCIN, GCM1, CIMAP1D, CLEC4M, ADGRF3, SV2C, MAB21L3, ELFN1, CCDC110, GNLY, CFAP69, HCG22, ABCC2, SLC6A9, ZNF619, CRYAA, ITPKC, LCE3B, CDKN2A-AS1, TTLL9, TPGS2, SLC9A5, CHMP4C,
LOC730101, OR52K2, HELT, JAK1, MIOX, GPR84, IRAG1, TCL1A, EPS8L1, DNAJC4, GJB6, OLIG3, PRKACA, RPL34-DT, RNASEL, CYP2C8, LYRM2, KCNQ1DN, UGGT1, MOGAT3, OR1F2P, TEKT4P2, WWP1, FHOD1, SCYL2,
TMEM87B, CRHR2, MAJIN, SPATA13, SACK1F, PRDX5, WDR62, MROH7, RTP3, MYL6, ERGIC1, OR10G7, PCED1B, MORC1, ARSH, MAEL, BRICD5, ADIPOQ, LRRC10, PKD1, SPACDR, GAB4, ODAD1, PRSS47P, EPDR1,
ACSM2A, FLRT3, OR2M1P, G6PC2, CT47A3, GLIS3, TRIM60, FUT6, RORA, SMYD2, SNCAIP, MCTP2, RXRA, CDC50B, VEPH1, PGAM2, OR8H3, GPSM2, DOK1, LOC124685, C10orf71, TMEM47, CFAP70, DLK1, MOCOS,
TAS2R14, THBS3, ATP7B, RETNLB, LGALS7, SLC10A1, DUOXA1, SIPA1L2, SLC5A10, LINC01341, CNN2, INTS13, LCE6A, CLLU1, GDPD4, HSD17B11, KRTAP2-3, PRAP1, WNT9B, LOC643201, OR8B3, ACP5, MMAB, ANO2, LRRN3,
LINC00942, C21orf58, KCNQ2, F11, CLEC18B, RUSC1-AS1, ACSM3, DDX20, EGFR, FAM86B3P, OR9G4, LAMTOR5, TTC23, PTGDR, ZNF425, MDS2, GRB10, TYMSOS, TMEM267, DGCR5, CR2, TNFSF14, ENAH, SUOX, FLT3LG,
SLC38A10, PCP2, CPNE9, CRNN, SYT8, TENM3, UBE2DNL, STAB2, DRD2, NSUN4, CLIC6
